Organism: Homo sapiens
Source: Rat Genome Database disease ontology annotations
Evidence codes: IAGP association of genotype and phenotype

Genes annotated directly (1):
- TNR (tenascin R): IAGP from ClinVar; IAGP from OMIM; IAGP from ClinVar PMID:25741868; 1 more

Disease: NEURODEVELOPMENTAL DISORDER, NONPROGRESSIVE, WITH SPASTICITY AND TRANSIENT OPISTHOTONUS
This disease is an autosomal recessive complex neurologic disorder characterized by delay of gross motor milestones, particularly walking, associated with axial hypotonia and peripheral spasticity apparent from infancy or early childhood. Affected individuals often show transient opisthotonic posturing in infancy, and later show abnormal involuntary movements, including chorea, dystonia, and dyspraxia. The disorder is nonprogressive, and many patients may catch up developmentally in the second or third decades
Identifier: DOID:9002516
Synonyms: NEDSTO; Non-progressive neurodevelopmental disorder with spasticity and transient opisthotonus; TNR-RELATED DISORDER
Parent terms: is a Neurodevelopmental Disorders; is a Muscle Spasticity
